Relations of Homo sapiens SLC12A5 in MSigDB transcription factor motif sets, through Pathway Commons

SLC12A5 has its expression controlled by CRX; CUX1; DDIT3; E2F1; FOXQ1; HIF1A; MAX; MAZ; MEF2A; MYC; MYCN; MYOD1; PAX4; PITX2; REST; RREB1; SMAD4; SP1; SP3; TCF3; TEAD1; VDR; ZBTB14.